GO term: regulation of fertilization
Species: Sus scrofa
Database: Gene Ontology annotations
Description: Any process that modulates the rate, frequency or extent of fertilization. Fertilization is the union of gametes of opposite sexes during the process of sexual reproduction to form a zygote. It involves the fusion of the gametic nuclei (karyogamy) and cytoplasm (plasmogamy).
Identifier: GO:0080154
Parent terms: is a regulation of reproductive process
Regulates: regulates fertilization
Child terms with annotated genes: negative regulation of fertilization (5); positive regulation of fertilization (3)
Aspect: biological process
Evidence codes: IEA electronic annotation; ISS sequence or structural similarity

Genes annotated directly (2):
- RNASE10 (ribonuclease A family member 10 (inactive)): involved in, ISS
- WEE2 (WEE2 oocyte meiosis inhibiting kinase): involved in, IEA; ISS

Further genes annotated to more specific terms (8):
- ASTL (astacin like metalloendopeptidase)
- CFAP69 (cilia and flagella associated protein 69)
- LHFPL2 (LHFPL tetraspan subfamily member 2)
- MYH9 (myosin heavy chain 9)
- PLAT (plasminogen activator, tissue type)
- PRSS37 (serine protease 37)
- ZP2 (zona pellucida glycoprotein 2)
- ZP4 (zona pellucida glycoprotein 4)
